# Abnormality of the hepatic vasculature

Organism: Homo sapiens
Source: Human Phenotype Ontology gene annotations

An abnormality of the hepatic vasculature.

Genes with this phenotype in their diseases (4):
- CORIN (corin, serine peptidase): Preeclampsia (ORPHA:275555, occasional)
- FLT1 (fms related receptor tyrosine kinase 1): Preeclampsia (ORPHA:275555, occasional)
- STOX1 (storkhead box 1): Preeclampsia (ORPHA:275555, occasional)
- TREX1 (three prime repair exonuclease 1): Retinal vasculopathy with cerebral leukoencephalopathy and systemic manifestations (ORPHA:247691, frequent)

Further genes annotated to more specific terms (95):
PIGM, RECQL4, HLA-DRB1, SLC4A1, INPP5E, RPGRIP1L, GNB2, TCF4, NEUROG3, GBA1, NPHP3, PTCRA, IRF5, ASXL1, SLC30A10, ZFYVE19, MET, SMAD4, ENG, NAF1, STN1, TNPO3, TULP3, POT1, CALR,
POU2AF1, PSKH1, GPR35, ITCH, GLIS3, JAK2, DGUOK, PIEZO1, ACVRL1, MST1, IL12A, RUNX1, NOTCH1, IL12RB1, ACTG2, MMEL1, ADA2, TNFSF15, FARSB, ELN, RBPJ, CLDN1, DLL4, LIPA, ALMS1,
CBL, SEMA4D, TMEM67, KRIT1, ABCD3, F5, DOCK6, SOX10, SHPK, SERPINA1, CC2D2A, KIF12, SRSF2, UBR1, EOGT, F8, DCDC2, TET2, MLXIPL, SCARB2, SPIB, BMP6, RNU7-1, PDCD10, GIMAP5,
PKHD1, MPL, DZIP1L, IFT56, ARHGAP31, KCNN4, SP110, MPI, PRIM1, SERPINC1, MED12, GBE1, HFE, CCM2, TJP2, BTNL2, KIF20A, GDF2, PSMB9, CTNNB1

Identifier: HP:0006707
Synonyms: Abnormality of liver blood vessels; Abnormality of the liver vasculature
Parent terms: is a Abnormality of the vasculature; is a Abnormal liver morphology
Child terms with annotated genes: Portal hypertension (83); Hepatic arteriovenous malformation (4); Hepatic vascular malformations (3); Abnormal portal venous system morphology (13); Abnormal hepatic artery morphology (1)
